histone H3S28 kinase activity
Macaca mulatta, Gene Ontology annotations

Catalysis of the reaction: histone H3-serine (position 28) + ATP = histone H3-phosphoserine (position 28) + ADP. This reaction is the addition of a phosphate group to the serine residue at position 28 of histone H3.

Identifier: GO:0044022
Synonyms: histone kinase activity (H3-S28 specific); histone serine kinase activity (H3-S28 specific); histone-serine kinase activity (H3-S28 specific)
Parent terms: is a protein serine/threonine kinase activity; is a histone H3 kinase activity
Aspect: molecular function
Evidence codes: IEA electronic annotation

Genes annotated directly (3):
- AURKB (aurora kinase B): enables, IEA
- RPS6KA4 (ribosomal protein S6 kinase A4): enables, IEA
- RPS6KA5 (ribosomal protein S6 kinase A5): enables, IEA
